NSC-327705
Homo sapiens, DGIdb

Targets (4):
- CYP1A2 (cytochrome P450 family 1 subfamily A member 2): DTC
- CYP2C19 (cytochrome P450 family 2 subfamily C member 19): DTC
- HIF1A (hypoxia inducible factor 1 subunit alpha): DTC
- HSD17B10 (hydroxysteroid 17-beta dehydrogenase 10): DTC
